GO term: actomyosin contractile ring assembly
Species: Candida tropicalis MYA-3404
Database: Gene Ontology annotations
Description: The process of assembly of a ring composed of actin, myosin, and associated proteins that will function in cytokinesis.
Identifier: GO:0000915
Synonyms: contractile ring assembly; cytokinesis, actomyosin contractile ring assembly
Parent terms: is a assembly of actomyosin apparatus involved in cytokinesis; is a actomyosin contractile ring organization
Aspect: biological process
Evidence codes: IEA electronic annotation

Genes annotated directly (1):
- IQG1 (Iqg1p): acts upstream of or within, IEA
